# PD233476

Organism: Homo sapiens
Source: Probes & Drugs

Targets (5):
- RAB9A (RAB9A, member RAS oncogene family): biochemical pActivity 7.0
- MAPT (microtubule associated protein tau): biochemical pActivity 4.82
- MAPK1 (mitogen-activated protein kinase 1): biochemical pActivity 4.65
- LMNA (lamin A/C): biochemical pActivity 7.65
- L3MBTL1 (L3MBTL histone methyl-lysine binding protein 1): biochemical pActivity 4.4
